progressive myoclonus epilepsy 7
Xenopus tropicalis, Alliance of Genome Resources disease annotations

A progressive myoclonus epilepsy characterized by onset of severe progressive myoclonus and infrequent tonic-clonic seizures in the first or second decades of life that has material basis in heterozygous mutation in the KCNC1 gene on chromosome 11p15.1.

Identifier: DOID:0111447
Synonyms: EPM7; KCNC1-related condition; KCNC1-RELATED DISORDER; MEAK; myoclonus epilepsy and ataxia due to potassium channel mutation; PME type 7
Parent terms: is a autosomal dominant disease; is a progressive myoclonus epilepsy
Evidence codes: IEA electronic annotation

Associated genes (1):
- kcnc1 (potassium channel, voltage gated Shaw related subfamily C, member 1): implicated via orthology, IEA based on KCNC1 (Hsa), Kcnc1 (Mmu)
